Organism: Homo sapiens
Source: GenCC gene-disease validity submissions

Genes (1):
- PHKB (phosphorylase kinase regulatory subunit beta): definitive (autosomal recessive, ClinGen) PMID:9215682 PMID:9402963; strong (autosomal recessive, Genomics England PanelApp); strong (autosomal recessive, Labcorp Genetics (formerly Invitae)) PMID:9215682 PMID:9326319; supportive (autosomal recessive, Orphanet); 1 more

Disease: glycogen storage disease IXb
Identifier: MONDO:0009868
